ZNF337 (zinc finger protein 337)
Homo sapiens, ChEA3 tissue library, heart

Content: genes co-expressed with the factor in samples of this tissue

Co-expressed genes (300):
ZNF512, ZNF550, RP11-295P9.13, VPS11, AF011889.5, RP11-795F19.5, GFOD3P, RP11-848P1.9, STRIP1, MRPS31P4, PPIEL, NOL12, SLC30A5, AP000347.4, UBXN8, YTHDF3, AP4B1, RPSAP41, RP11-106M3.2, KIZ, RPS4XP16, CASP8AP2, KLRA1P, HCG27, SMURF2P1,
RP1-283E3.4, BMS1P2, TPTE2P6, BMS1P4, FAM182B, ZNF137P, AC009120.3, SCAMP1, PLGLB2, RPL23AP87, AGAP10P, ULK4P3, CYP4F35P, RP4-777O23.3, ZNF883, ACMSD, LINC00674, ATE1OSP, CELF6, ADAM20P1, PIK3R6, EXO5, GHRL, C20orf204, C10orf143,
ZCCHC18, RP11-495P10.10, ABHD16A, SUGT1P3, ULK4P1, MKRN3, RP11-113D6.10, ENPP7P4, BMS1P7, RP11-27I1.4, PTCHD3P1, FXYD2, TMED6, TEX21P, GOLGA8M, ZBTB45P1, LASP1NB, RP11-834C11.7, GLUD1P2, RPL23AP1, MIPEPP3, OR7E126P, FAM231D, PFN1P6, AC010547.9,
HLA-J, TIRAP, RP11-50E11.2, IQCH, GCSHP3, RP11-108M9.5, ZBTB32, RRN3P2, GS1-114I9.3, SEPTIN14P19, PRSS51, WEE2, RP11-611O2.3, RP11-497H16.7, CCDC192, BMS1P3, SYNJ2BP-COX16, VDAC1P8, SERGEF, POLDIP2, C1QTNF9B, NUPR2, FAM91A3P, DFFBP1, AC108938.5,
RP13-33H18.1, RPL23AP53, C4BPA, ULK4P2, OR2A1, RP11-403I13.4, DEFB109D, RP11-250H24.2, GJA9, SUGT1P1, AC025335.1, RP11-111F5.5, RP4-614O4.11, PKD1L3, PGBD4P3, MEI4, RP11-204M4.2, RP11-206L10.8, FBXW10B, SPINK7, ACOT6, RP11-382B18.5, CEP164P1, CD27, AC016582.2,
RP11-392E22.5, MBL1P, CALHM6, SPDYE18, OR8T1P, ANKRD18DP, RP11-885B4.2, H2BP1, CDR1, HCG22, RP3-465N24.5, RP11-903H12.5, MISFA, RP11-274B21.12, CH17-478G19.2, HSD17B13, RP11-343C2.9, RAET1G, DNAAF4, RP11-848G14.2, ALG1L2, DMBT1, BMS1P22, RP11-553K23.2, ENO4,
AC090958.5, KDM8, FTCDNL1, SMIM2, INHCAP, OR5BK1P, RP4-803A2.2, FAM91A1, NT5C1B, RP11-353N4.5, CCDC200, CTD-2547E10.6, ZFAT, RP11-507M3.1, RP11-134G8.6, GS1-259H13.13, RP11-262H14.11, RP11-475I24.9, KRT13, RPS21P4, RP11-274B21.13, RIOX1, RP11-84A14.6, PFN1P3, UGT1A6,
TAT, ANKRD20A5P, PDXDC1, RP11-403P17.5, RP11-23J9.6, REP15, RBBP4P2, AGAP13P, AC004381.8, LAP3, BMS1P21, SAPCD1, F11, ZNF705A, DPYS, NFATC3, DNAAF19, RP11-213G2.1, TRDC, AP002884.2, KRT4, RPL23AP34, SAA4, AC093642.5, RP11-17M15.2,
ACKR5, GPR79P, DEFB109B, RP11-55J15.2, XX-FW81066F1.2, UGT2B7, FAM238A, NR2E3, CTD-2666L21.1, PPP1R42, XXBAC-BPG181B23.6, BPI, KRTAP5-2, AC007389.1, RP11-69H7.2, CH17-385C13.2, BP-2171C21.2, LY6D, ALDH3B2, GUCY2C, PIGBOS1, SAA2-SAA4, HNRNPA1P7, ERLEC1P1, PTPRVP,
FAM187A, FAM25A, AC213203.1, LRTM3, RP11-506K19.1, RP11-453E17.3, ENDOU, OR2C3, CTC-295J13.3, KRT6A, HSFY2, PDXDC2P, MT1DP, TAS2R12P, RP11-551L14.8, RP11-697N18.3, SNX18P26, SULT1A3, FUT4, ARMH1, CICP16, AC000095.12, AKR1C8, PPP1R2, RASA4DP,
PPP1R2P1, PFN1P4, ADAM21, CTD-2285G11.1, SCEL, TP53TG3D, SPTLC1P1, AC010642.2, MUC5B, RNASE3, HMGB1P35, ALX3, RP11-73B2.6, ATP13A5, RP11-343C2.7, TP53TG3, HSD3BP5, ZNF518A, AC144568.4, CCDC179, RP11-145E5.5, DRC11L, ACSM4, AC018804.6, LRCOL1,
TRIM26BP, CD48, CCDC196, NUP210P3, PDPK2P, TSTD3P, KRT6C, RP11-141C7.5, ESRRAP2, SCGB1A1, AC130709.1, UGT2A3, PDZK1P1, JRK, KRT5, ERICH6, ST3GAL1P1, SRD5A2, MGAM2, IL36RN, ATP2C2, C3orf85, OR52H2P, RP11-211N8.3, RP1
